HIF1A (hypoxia inducible factor 1 subunit alpha) (part 4 of 6)
Homo sapiens, UniBind robust binding sites

Method: ChIP-seq peaks with a well-placed motif match, within 1000 bases of a transcription start site; from most of the collection's experiments

Genes with a site, most supported first, continued:
STYX, AL352979.4, AL365295.1, AL365295.2, BMP4, LOC124903317, CNIH1, SAMD4A, ENSG00000285774, GCH1, SOCS4, WDHD1, LGALS3, DLGAP5, ATG14, PELI2, AL138995.1, TMEM260, AP5M1, EXOC5, NAA30, CCDC198, PSMA3, ARID4A, PSMA3-AS1,
TOMM20L, ENSG00000258658, DACT1, DAAM1, GPR135, DHRS7, C14orf39, AL049874.3, SIX1, SIX4, CDC50B, PRKCH, PRKCH-AS1, HIF1A, ENSG00000258777, SNAPC1, PPP2R5E, ENSG00000261242, AL161756.1, MTHFD1, ENSG00000234911, AKAP5, ENSG00000288779, CHURC1-FNTB, CHURC1,
RAB15, PALS1, PLEK2, PIGH, VTI1B, ZFYVE26, AL133313.1, LOC107984709, GALNT16, AL359317.1, SLC39A9, ERH, PLEKHD1, AL157996.2, SMOC1, RPL7AP6, LOC646548, SLC8A3, ENSG00000259033, ADAM20P1, TTC9, TTC9-DT, ENSG00000259115, ENSG00000275630, SIPA1L1,
RGS6, PSEN1, PAPLN, AC005280.2, ENSG00000285006, RIOX1, HEATR4, ACOT4, ENSG00000288797, PNMA1, MIDEAS-AS1, PTGR2, ENSG00000258653, ZNF410, COQ6, FAM161B, BBOF1, ENTPD5, ABCD4, NPC2, ISCA2, LTBP2, FCF1, AREL1, YLPM1,
RPS6KL1, EIF2B2, JDP2, ENSG00000259319, ENSG00000289918, FLVCR2, TTLL5, ERG28, TGFB3, GPATCH2L, AC016526.4, LINC02288, POMT2, GSTZ1, TMED8, SAMD15, SNW1, SLIRP-OT1, ADCK1, NRXN3, ENSG00000284959, AL136040.2, SEL1L, AL049775.2, FLRT2-AS1,
FLRT2, GALC, HISLA, SPATA7, ZC3H14, TTC8, FOXN3, EFCAB11, ENSG00000259053, LINC00642, ENSG00000287663, LINC02321, ATXN3, CPSF2, NDUFB1, LGMN, GOLGA5, ITPK1, UBR7, GON7, BTBD7, UNC79, AL132642.1, SERPINA1, ENSG00000289541,
AL049839.3, AL121612.1, DICER1, DICER1-AS1, CLMN, LINC02292, GLRX5, SNHG10, SCARNA13, C14orf132, BDKRB1, ATG2B, GSKIP, LINC02299, VRK1, AL049833.1, CCNK, SETD3, CCDC85C, AL160313.1, CYP46A1, EML1, EVL, SLC25A29, BEGAIN,
AL132711.1, SNORD114-5, LOC124903418, SNORD114-9, SNORD114-24, SNORD114-26, ENSG00000289049, PPP2R5C, ENSG00000259088, AL118558.3, ENSG00000289482, DYNC1H1, HSP90AA1, ZNF839, CINP, TECPR2, ANKRD9, TRAF3, CDC42BPB, ENSG00000289207, EIF5, ENSG00000291313, TRMT61A, ENSG00000260285, BAG5,
COA8, ENSG00000256500, KLC1, ZFYVE21, XRCC3, PPP1R13B, PPP1R13B-DT, TDRD9, KIF26A, ENSG00000258748, AL583722.2, CLBA1, CDCA4, JAG2, NUDT14, ENSG00000257622, BTBD6, BRF1, TEX22, AC012414.5, HERC2P2, NIPA1, CYFIP1, GOLGA6L2, UBE3A,
LINC02346, GABRB3, OCA2, ENSG00000248334, GOLGA8M, ENSG00000271616, ENSG00000291258, AC127522.1, ENSG00000252868, ENTREP2, TJP1, AC022613.2, MTMR10, ENSG00000259720, LINC02352, CHRNA7, ENSG00000223509, LINC02256, FMN1, ENSG00000215296, AVEN, EMC7, PGBD4, KATNBL1, SLC12A6,
NOP10, NUTM1, LPCAT4, GOLGA8B, MIR4510, ENSG00000288808, LINC01852, ENSG00000259380, TSLIG3B, LOC105370777, THBS1, FSIP1, LOC105370941, EIF2AK4, SRP14, SRP14-DT, BMF, ENSG00000137843, PAK6-AS1, ANKRD63, INAFM2, CCDC9B, DISP2, ENSG00000289148, IVD,
AC013356.3, CHST14, RPUSD2, RAD51, RAD51-AS1, RMDN3, DNAJC17, ZFYVE19, RHOV, ENSG00000274798, VPS18, ENSG00000251161, DLL4, LOC105376713, INO80, OIP5-AS1, OIP5, NUSAP1, RTF1, ITPKA, TYRO3, MGA, MAPKBP1, JMJD7-PLA2G4B, JMJD7,
AC020659.2, SPTBN5, LOC105370792, PLA2G4E-AS1, SNAP23, HAUS2, LRRC57, ENSG00000285942, STARD9, CDAN1, TTBK2, UBR1, TMEM62, TP53BP1, MAP1A, SERINC4, HYPK, WDR76, FRMD5, GOLM2, ENSG00000289277, EIF3J, EIF3J-DT, SPG11, B2M,
PATL2, TRIM69, SORD, AC051619.6, SLC28A2-AS1, AC051619.11, GATM, AC025580.3, SLC30A4, ENSG00000179362, SEMA6D, LOC124900354, SLC12A1, MYEF2, CTXN2, ENSG00000259235, CEP152, ENSG00000259700, SECISBP2L, GABPB1, ENSG00000244879, GABPB1-IT1, USP8, TRPM7, LOC128092252,
AC020891.2, GLDN, DMXL2, TMOD2, LYSMD2, AC026770.1, RNU6-90P, RPS13P8, ENSG00000259709, GNB5, ENSG00000259577, MYO5A, ARPP19, ATOSA, ENSG00000287500, ENSG00000280362, PIGB, PIGBOS1, CCPG1, PIERCE2, DNAAF4, DNAAF4-CCPG1, PYGO1, ENSG00000285805, RFX7,
LINC03065, TCF12, ENSG00000285253, TCF12-DT, AC018904.2, RNF111, CCNB2, MIR2116, FAM81A, GTF2A2, ANXA2, ICE2, RORA-AS1, C2CD4A, TLN2, TPM1, ENSG00000259498, RAB8B, APH1B, CA12, AC007950.2, HERC1, DAPK2, SNX1, CIAO2A,
PPIB, CSNK1G1, PCLAF, ENSG00000259316, PIF1, ANKDD1A, MTFMT, CILP, SNORA24B, RNU5A-1, DPP8, HACD3, SLC24A1, INTS14, RAB11A, DIS3L, DIS3L-AS1, TIPIN, SNAPC5, MIR4512, ZWILCH, RPL4, SMASR, ENSG00000259347, SMAD3-AS1,
AAGAB, IQCH, C15orf61, IQCH-AS1, MAP2K5, MAP2K5-DT, CLN6, ENSG00000260007, ITGA11, CORO2B, EWSAT1, GLCE, RPLP1, ENSG00000245750, MIR629, TLE3, AC026583.1, LINC02205, LRRC49, LARP6, THAP10, THSD4, CT62, ENSG00000260173, CELF6,
ENSG00000273025, NEO1, CD276, LOXL1, LOXL1-AS1, STOML1, PML, ISLR2, LOC124903523, AC090826.2, UBL7, UBL7-DT, ARID3B, EDC3, CSK, SCAMP2, RPP25, SCAMP5, COMMD4, NEIL1, ENSG00000275645, AC105137.2, SNX33, FBXO22, NRG4,
TMEM266, ETFA, ISL2, SCAPER, RCN2, ENSG00000278991, TSPAN3, HMG20A, PEAK1, LINGO1, AC104758.2, TBC1D2B, SH2D7, IDH3A, IREB2, HYKK, PSMA4, CHRNA3, ADAMTS7, MORF4L1, ENSG00000279235, TMED3, MINAR1, ST20-MTHFS, ENSG00000288604,
BCL2A1, ABHD17C, MIR549A, MESD, TLNRD1, ENSG00000277782, LOC128071545, STARD5, LOC105370921, MEX3B, RPS17, ENSG00000278013, ENSG00000284803, CPEB1, ENSG00000260836, CPEB1-AS1, AP3B2, SNHG21, AC105339.6, WHAMM, HOMER2, BTBD1, MIR4515, AC024270.3, ADAMTSL3,
ENSG00000259404, ENSG00000259609, ENSG00000291062, WDR73, NMB, SEC11A, ZNF592, ENSG00000291212, AKAP13, MIR7706, KLHL25, ENSG00000259734, NTRK3, MRPS11, MRPL46, AEN, ISG20, RNU7-195P, ENSG00000259699, ENSG00000279708, MIR9-3HG, KIF7, MESP1, ARPIN, ARPIN-AP3S2,
IDH2, ENSG00000259685, GDPGP1, CIB1, ENSG00000284626, NGRN, ENSG00000275674, RN7SL736P, ZNF774, IQGAP1, CRTC3, BLM, CRTC3-AS1, MAN2A2, HDDC3, PRC1, VPS33B, VPS33B-DT, AC068831.6, ENSG00000284946, SV2B, AC127520.1, AC123784.1, CRAT37, ENSG00000272888,
ENSG00000289200, ENSG00000288872, CHD2, MIR3175, RGMA, ENSG00000258754, LETR1, AC012409.4, NR2F2, AC087477.5, ENSG00000251209, LINC02351, SYNM, ENSG00000259475, TTC23, LRRC28, ENSG00000259341, AC015660.5, MEF2A, LYSMD4, ADAMTS17, SPATA41, LINS1, ASB7, ALDH1A3,
ALDH1A3-AS1, LRRK1, AC090907.3, SELENOS, SNRPA1, SNRPA1-DT, TARS3, DDX11L10, POLR3K, SNRNP25, RHBDF1, MPG, NPRL3, LUC7L, FAM234A, AXIN1, PGAP6, RPL23AP5, NME4, DECR2, AL023881.1, RAB11FIP3, CAPN15, ENSG00000277142, MIR5587,
PIGQ, ENSG00000282907, RHOT2, RHBDL1, STUB1, STUB1-DT, JMJD8, ANTKMT, HAGHL, CCDC78, RPUSD1, CHTF18, LMF1-AS1, LMF1, AC009041.1, SSTR5, SSTR5-AS1, TPSG1, UBE2I, AC120498.9, BAIAP3, TSR3, GNPTG, UNKL, UNKL-AS1,
CLCN7, TELO2, MAPK8IP3-AS1, NUBP2, SPSB3, MSRB1, NDUFB10, RPS2, ENSG00000255198, ENSG00000255513, SNORA78, TBL3, ENSG00000277602, NHERF2, PKD1-AS1, TRAF7, SNORD60, SNHG19, ENSG00000281010, MLST8, PGP, E4F1, ECI1, CCNF, TEDC2-AS1,
ATP6V0C, ENSG00000259784, CEMP1, MIR3178, PDPK1, ENSG00000215154, LOC652276, ENSG00000260565, KCTD5, ENSG00000279901, LOC101929566, ENSG00000289222, FLYWCH1, KREMEN2, PAQR4, PKMYT1, LOC124900372, LOC124903629, ZNF213, ZNF213-AS1, AC108134.2, ZNF200, MEFV, LINC00921, ENSG00000290183,
AC025283.2, ZNF174, ZSCAN32, NAA60, ENSG00000263212, DNASE1, TRAP1, CREBBP, ADCY9, LOC105371062, VASN, CORO7-PAM16, CORO7, DNAJA3, CDIP1, UBALD1, MGRN1, NUDT16L1, ROGDI, UBN1, GLYR1, SEC14L5, EEF2KMT, CARHSP1, CARHSP1-DT,
USP7, HAPSTR1, ATF7IP2, EMP2, NUBP1, ENSG00000289073, DEXI, CLEC16A, RMI2, LOC105371083, ENSG00000262420, AC010654.1, RSL1D1, ENSG00000263307, GSPT1, SNX29, NPIPB2, CPPED1, ERCC4, ENSG00000262097, MRTFB, MIR193BHG, MIR193B, PARN, BFAR,
NOMO1, PDXDC1, NTAN1, PKD1P6, AC126763.1, MIR3180-4, BMERB1, NDE1, MARF1, MIR484, AC026401.2, CEP20, NOMO3, XYLT1, NOMO2, ARL6IP1, ENSG00000260342, SMG1, TMC7, ENSG00000260430, ITPRIPL2, ENSG00000261427, SYT17, GDE1, KNOP1,
IQCK, REXO5, ERI2, LYRM1, DCUN1D3, LDAF1, DNAH3, AC005632.6, METTL9, UQCRC2, AC092119.2, EEF2K, CDR2, CDR2-DT, SMG1P1, RRN3P3, ENSG00000291060, SCNN1G, SCNN1B, NDUFAB1, PALB2, DCTN5, AC008870.1, PLK1, TNRC6A,
LINC02175, ENSG00000261045, NSMCE1, NSMCE1-DT, IL21R, SBK1, LOC124903670, CLN3, ENSG00000261832, ENSG00000271495, ENSG00000288656, ENSG00000289755, ENSG00000289756, PAWRP2, AC145285.2, AC145285.6, SH2B1, TUFM, AC133550.3, RABEP2, NFATC2IP, ENSG00000291188, LOC101928188, AC009093.6, ENSG00000205534,
ENSG00000279583, SLC7A5P1, ENSG00000288632, KIF22, PRRT2, ENSG00000238045, ENSG00000280893, PAGR1, ENSG00000281348, SEZ6L2, ASPHD1, KCTD13, ENSG00000247735, TMEM219, TAOK2, HIRIP3, INO80E, LOC112694756, PPP4C, YPEL3, YPEL3-DT, MAPK3, CD2BP2, ENSG00000260219, ZNF771,
DCTPP1, ZNF768, ENSG00000278922, ZNF747, ZNF747-DT, ENSG00000261459, ZNF785, AC093249.2, ZNF689, ENSG00000289491, PRR14, FBRS, PHKG2, ENSG00000280211, MIR762HG, MIR4519, AC135048.2, CTF1, FBXL19, FBXL19-AS1, ORAI3, ENSG00000261487, STX4, KAT8, ZNF843,
KRABD5, SHCBP1, VPS35, ORC6, HDIP1, DNAJA2, DNAJA2-DT, NETO2, ENSG00000260281, PHKB, ITFG1, LINC02192, AC096996.3, ABCC12, N4BP1, ENSG00000289119, CBLN1, SYNAGE, ZNF423, HEATR3, ENSG00000259843, LOC124900375, CYLD, CYLD-AS1, MIR3181,
AKTIP, RPGRIP1L, FTO, IRX3, ENSG00000245694, GNAO1, GNAO1-DT, AC092140.1, AMFR, OGFOD1, NUDT21, MT3, MT2A, NUP93, NUP93-DT, HERPUD1, NLRC5, CPNE2, ENSG00000260148, RSPRY1, PSME3IP1, ARL2BP, PLLP, CX3CL1, POLR2C,
CCDC102A, ADGRG1, KATNB1, USB1, ZNF319, CSNK2A2, CFAP263, SETD6, ENSG00000289004, GOT2, ENSG00000245768, TK2, CKLF, CKLF-CMTM1, CMTM3, DYNC1LI2, DYNC1LI2-DT, NAE1, CES4A, ENSG00000289415, CBFB, PHAF1, TRADD, FBXL8, MATCAP1,
E2F4, FBXL9P, TMEM208, PLEKHG4, ZDHHC1, HSD11B2, AC009061.1, ATP6V0D1, ATP6V0D1-DT, RIPOR1, CARMIL2, ENKD1, C16orf86, GFOD2, TSNAXIP1, RANBP10, THAP11, NUTF2, CENPT, EDC4, SLC12A4, DUS2, DDX28, NFATC3, ESRP2,
PLA2G15, SMPD3, AC099521.3, AC126773.6, HAS3, UTP4, CHTF8, DERPC, PDF, NIP7, COG8, CYB5B, NFAT5, MIR1538, NQO1, NQO1-DT, NOB1, PDXDC2P-NPIPB14P, PDXDC2P, ENSG00000290709, EXOSC6, DDX19A, DDX19A-DT, COG4, SF3B3,
IL34, MTSS2, ENSG00000260156, ENSG00000279123, VAC14, CALB2, AC010547.2, PHLPP2, AC009097.4, ZNF821, DHX38, TXNL4B, PMFBP1, PSMD7, PSMD7-DT, MLKL, FA2H, WDR59, ZNRF1, AC099508.1, LDHD, ZFP1, BCAR1, TMEM231, AC025287.2,
ADAT1, ENSG00000287194, AC108125.1, MON1B, WWOX, LINC01229, MAFTRR, ENSG00000260706, DYNLRB2, ENSG00000259867, AC099313.1, CDYL2, CMC2, CENPN, ENSG00000286221, ATMIN, ENSG00000260213, C16orf46, ENSG00000245059, GCSH, ENSG00000260643, ENSG00000284512, HSD17B2, MPHOSPH6, ENSG00000261029,
CEDORA, OSGIN1, NECAB2, MBTPS1, ENSG00000260018, HSDL1, DNAAF1, TAF1C, MEAK7, COTL1, KLHL36, CRISPLD2, ZDHHC7, AC092275.1, GSE1, GINS2, CLMB, COX4I1, EMC8, ENSG00000268804, FENDRR, FOXF1, MTHFSD, FLJ30679, AC093519.2,
C16orf95, C16orf95-DT, ZCCHC14-DT, KLHDC4, ENSG00000260498, AC126696.1, SLC7A5, ENSG00000260420, AC134312.6, AC138512.1, ZFPM1, ZC3H18, ENSG00000289151, MVD, SNAI3-AS1, SNAI3, PIEZO1, CDT1, APRT, GALNS, TRAPPC2L, ENSG00000256982, AC135782.3, SLC22A31, ZNF778-DT,
ZNF778, ENSG00000197912, RPL13, ENSG00000200084, CPNE7, CHMP1A, SPATA33, SPATA2L, VPS9D1-AS1, FANCA, SPIRE2, TCF25, DEF8, CENPBD1P, AFG3L1P, GEMIN4, DBIL5P, NXN, TIMM22, YWHAE, CRK, MYO1C, INPP5K, PITPNA-AS1, PITPNA,
SLC43A2, RILP, WDR81, MIR22HG, RTN4RL1, DPH1, MIR212, MIR132, HIC1, ENSG00000280333, SMG6, SRR, TRPV3, CTNS, SHPK, ENSG00000262304, EMC6, TAX1BP3, ATP2A3, SPNS2, ENSG00000229782, AC118754.2, PELP1, PELP1-DT, ARRB2,
ZMYND15, CXCL16, GLTPD2, PLD2, MINK1, CHRNE, PFN1, SPAG7, AC004771.4, ENSG00000262678, KIF1C, INCA1, ZNF232, ZNF232-AS1, ZNF594, ZNF594-DT, RABEP1, NUP88, RPAIN, C1QBP, DERL2, MIS12, WSCD1, LOC105371509, PIMREG,
MED31, C17orf100, ALOX12P2, ENSG00000215067, RNASEK, BCL6B, SLC16A13, GABARAP, ENSG00000279641, ELP5, CTDNEP1, SLC2A4, GPS2, NEURL4, PLSCR3, NLGN2, TMEM256, ENSG00000262481, TMEM102, AC113189.1, TNFSF12, TNFSF12-TNFSF13, SENP3, SNORA48, SHBG,
FXR2, SAT2, EFNB3, DNAH2, CHD3, CNTROB, TRAPPC1, ENSG00000279174, AC129492.2, ENSG00000288993, ENSG00000271002, AURKB, CTC1, RANGRF, SLC25A35, RPL26, ENSG00000263809, ENSG00000288750, RNF222, NDEL1, MYH10, NTN1, AC087501.2, CFAP52, STX8,
TMEM220, TMEM220-AS1, ENSG00000285220, MAP2K4, RPL21P122, ARHGAP44, ARHGAP44-AS1, ELAC2, LINC02093, HS3ST3A1, CDRT8, PMP22, LOC124903931, ENSG00000279660, AC005703.2, TVP23C, TVP23C-CDRT4, TRIM16, TTC19, ZSWIM7, ZNF287, AC022596.2, AC104024.3, MPRIP, AC104024.4,
COPS3, MED9, RASD1, PEMT, AC020558.1, RAI1, DRC3, TOM1L2, DRG2, AC087164.1, FLII, SHMT1, TVP23B, PRPSAP2, ENSG00000289213, SACK1G, EPN2, ALDH3A2, ULK2, AC015726.2, SPECC1, SPECC1-DT, CCDC144CP, USP22, DHRS7B,
TMEM11, TMEM11-DT, NATD1, KCNJ12, AC068418.1, LINC02693, ENSG00000266673, LINC03146, KSR1, LYRM9, ENSG00000266202, NLK, TMEM97, TNFAIP1, IFT20, POLDIP2, VMA12, ENSG00000258924, AC002094.4, ENSG00000279532, PIGS, SPAG5, ENSG00000227543, SUPT6H, SDF2,
PROCA1, RAB34, TLCD1, NEK8, TRAF4, AC010761.2, FAM222B, FLOT2, AC024267.6, NUFIP2, TP53I13, ENSG00000290082, GIT1, EFCAB5, NSRP1, AC104984.2, hsa-mir-423, MIR423, MIR3184, BLMH, GOSR1, AC005562.1, ENSG00000248121, ENSG00000290395, ENSG00000264538,
CRLF3, ATAD5, TEFM, RNF135, AC138207.4, ENSG00000264148, ENSG00000266865, LOC107984974, NF1, MIR4733HG, MIR4733, EVI2A, ENSG00000278977, MIR193A, AC003101.2, COPRS, UTP6, LRRC37B, ENSG00000264300, C17orf75, PSMD11, CDK5R1, AC079336.1, AC079336.4, ENSG00000279781,
MYO1D, MYO1D-DT, TMEM98, ASIC2, CCT6B, ZNF830, LIG3, RFFL, RAD51D, NLE1, SLFN5, AC022916.1, ENSG00000289211, SLFN11, SLFN12, ENSG00000267321, PEX12, AP2B1, MMP28, RDM1, LOC105371749, ZNHIT3, MRM1, ENSG00000275613, LHX1-DT,
LHX1, AATF, SYNRG, AC243585.2, NPEPPSP1, SOCS7, SRCIN1, MIR4734, AC006449.6, MLLT6, CISD3, PSMB3, PIP4K2B, CWC25, MIR4727, RPL23, SNORA21, PLXDC1, ENSG00000265460, FBXL20, AC005288.1, MED1, MIEN1, LRRC3C, AC090844.2,
MSL1, WIPF2, CDC6, ENSG00000287644, IGFBP4, SMARCE1, AC073508.3, ENSG00000264488, KRT10-AS1, KRTAP2-3, KRTAP2-4, KRTAP4-16, TBC1D3P7, KRT19, EIF1, RNA5SP442, JUP, FKBP10, KLHL11, ACLY, CNP, NKIRAS2, GHDC, HSD17B1-AS1, MLX,
PSMC3IP, AC067852.5, TUBG1, RETREG3, TUBG2, AC100793.2, VPS25, CNTD1, BECN1, MIR6781, LOC124904137, ARL4D, ETV4, TMUB2, ASB16-AS1, ATXN7L3, ATXN7L3-AS1, ENSG00000267750, GRN, FAM171A2, ITGA2B, GPATCH8, CCDC43, ENSG00000279879, DBF4B,
GJC1, KIF18B, ENSG00000267334, AC015936.2, NMT1, DCAKD, ACBD4, HEXIM1, AC142472.1, HEXIM2, ENSG00000224505, ENSG00000233483, ENSG00000267278, PLEKHM1, ENSG00000291175, ENSG00000264070, ENSG00000264589, MAPT-IT1, ENSG00000289729, WNT3, RPRML, ENSG00000291209, ITGB3, ENSG00000259753, AC068234.3,
EFCAB13, ENSG00000263293, NPEPPS, TBKBP1, SCRN2, SP6, PNPO, ENSG00000234494, COPZ2, MIR152, CBX1, HOXB5, HOXB7, PRAC1, PRAC2, ENSG00000273750, HOXB13, CALCOCO2, UBE2Z, ENSG00000248278, B4GALNT2, PHOSPHO1, FLJ40194, NGFR, NXPH3,
AC027801.3, DLX4, AC009720.1, ITGA3, PICART1, PDK2, AC002401.4, ENSG00000250282, SAMD14, PPP1R9B, COL1A1, TMEM92, XYLT2, MRPL27, EME1, MYCBPAP, AC021491.1, ABCC3, AC005920.1, AC005920.3, SPAG9, NME2, MBTD1, UTP18, MMD,
TMEM100, NOG, DGKE, C17orf67, TRIM25, AC015912.3, SCPEP1, AC015845.2, AC015813.4, VEZF1, ENSG00000280233, DYNLL2, DYNLL2-DT, MKS1, LPO, LOC105371841, MTMR4, ENSG00000289147, SEPTIN4, RNU1-108P, RNVU1-34, RAD51C, TEX14, IGBP1C, PPM1E,
Metazoa_SRP, PRR11, SKA2, GDPD1, YPEL2, TUBD1, RPS6KB1, HEATR6, ENSG00000267416, LOC100996660, AC025048.7, ENSG00000213228, APPBP2, ENSG00000259349, PPM1D, BCAS3, TBX2, AC005746.2, ENSG00000267280, LINC02875, BRIP1, MED13, ENSG00000289293, TLK2, MRC2,
LOC107985020, AC005828.4, ACE, MAP3K3, LIMD2, ENSG00000279369, STRADA, PSMC5, FTSJ3, SMARCD2, TCAM1P, ERN1, ENSG00000289957, SNORD104, SNHG25, SNORA50C, ENSG00000281311, TEX2, POLG2, ENSG00000265982, ENSG00000291117, ENSG00000264057, CEP112, PRKCA, CACNG4,
ENSG00000289877, PSMD12, KPNA2, ENSG00000237854, LOC124904048, ENSG00000291214, AMZ2, AC005332.4, ENSG00000290793, AC005332.1, SLC16A6, ARSG, AC007780.1, WIPI1, PRKAR1A, ABCA10, MAP2K6, KCNJ2, KCNJ2-AS1, ENSG00000289371, ENSG00000266501, COG1, CDC42EP4, SDK2, TTYH2,
MGC16275, RNA5SP448, CD300A, NHERF1, ENSG00000266036, MIR3615, NAT9, SLC38A12, FDXR, USH1G, OTOP2, HID1, CDR2L, ATP5PD, KCTD2, ARMC7, JPT1, MRPS7, GGA3, MIF4GD, MIF4GD-DT, SLC25A19, GRB2, ENSG00000265342, MIR3678,
TMEM94, CASKIN2, TSEN54, LLGL2, ERLN, SAP30BP-AS1, ITGB4, GALK1, TRIM47, FBF1, EVPL, EXOC7, RNF157, UBALD2, PRPSAP1, SPHK1, RHBDF2, PRCD, ST6GALNAC2, AC005837.4, MFSD11, SRSF2, SEC14L1, SNHG20, SCARNA16,
MIR6516, SEPTIN9-DT, LOC112268198, LOC400622, TNRC6C, TMC6, SOCS3, SOCS3-DT, PGS1, TIMP2, CANT1, C1QTNF1, ENGASE, CBX2, AC100791.1, CCDC40, TBC1D16, SLC26A11, SGSH, RNF213, LOC124904076, CHMP6, BAIAP2, BAIAP2-DT, CEP131,
TEPSIN, NDUFAF8, SLC38A10, RENO1, AC110285.5, BAHCC1, ACTG1, ENSG00000289182, AC139149.1, FAAP100, NPLOC4, TSPAN10, CCDC137, OXLD1, HGS, ARL16, SLC25A10, MCRIP1, ARHGDIA, ANAPC11, ALYREF, PCYT2, SIRT7, PYCR1, ASPSCR1,
LRRC45, CENPX, RAC3, DCXR, DCXR-DT, GPS1, RFNG, DUS1L, FASN, AC129510.1, AC132872.2, SECTM1, RAB40B, ENSG00000289945, FN3KRP, ENSG00000263063, FN3K, QTGAL, METRNL, MIR8078, ROCK1P1, USP14, THOC1, ENSG00000263884, COLEC12,
CLUL1, NDC80, METTL4, SMCHD1, CBX3P2, AP005329.2, MYL12A, AP005329.3, MYL12B, MYL12-AS1, GAPLINC, ENSG00000177337, DLGAP1, LINC00667, ENSG00000264575, AP001496.2, EPB41L3, L3MBTL4, RAB12, MTCL1, GACAT2, AP000864.1, TWSG1, TWSG1-DT, AP001033.3,
AC006238.1, AP006219.2, NAPG, AP001180.2, CHMP1B, IMPA2, ADGRA3P1, ANKRD62, LOC100533852, AP005264.4, PRELID3A, ENSG00000267199, AP005482.3, CEP76, PTPN2, MC5R, ANKRD20A5P, CYP4F35P, AP006261.1, GREB1L, GREB1L-DT, SNRPD1, AC106037.3, ABHD3, MIB1,
MIR133A1, GATA6, GATA6-AS1, RBBP8, AC090912.1, MIR4741, SLC35D4, RMC1, NPC1, ANKRD29, LAMA3, TTC39C, TTC39C-AS1, CABYR, OSBPL1A, IMPACT, AC018697.1, ZNF521, TAF4B, KCTD1, CDH2-AS1, CDH2, ENSG00000271238, TRAPPC8, AC009831.1,
RNF138, ENSG00000265008, GAREM1, LOC112268208, ASXL3, ENSG00000267642, DTNA-AS1, MAPRE2, ZSCAN30, ZNF271P, AC011815.1, ZNF24, MIR3929, RMP24, ENSG00000278986, RPRD1A, FHOD3, MIR4319, SIGLEC15, EPG5, ARK2N, ENSG00000286583, CTIF, ENSG00000267764, DYM,
C18orf32, AC100778.3, MIR1539, LIPG, ACAA2, SCARNA17, ENSG00000252139, ENSG00000267322, MBD1, ME2, ELAC1, ENSG00000267699, DCC, AC016383.1, ENSG00000280098, MBD2, C18orf54, STARD6, RAB27B, CCDC68, LINC01929, TCF4, ENSG00000267325, WDR7, FECH,
ATP8B1-AS1, AC027097.2, ENSG00000252284, SEC11C, LMAN1, PMAIP1, PLEKHB2P1, AC090409.1, AC105094.2, RNF152, RELCH, PIGN, ZCCHC2, AC064801.1, KDSR, KDSR-DT, VPS4B, DSEL, DSEL-AS1, TMX3, ENSG00000264845, SOCS6, LOC100421257, CBLN2, LINC02582,
ENSG00000289131, RN7SL551P, AC009704.3, ZNF407, PTGR3, LINC01893, AC103808.1, ZNF236, ZNF236-DT, MBP, ATP9B, NFATC1, SLC66A2, HSBP1L1, RBFA, AC090360.1, PARD6G, MIER2, AC010641.2, SHC2, MADCAM1, CDC34, POLRMT, ENSG00000267530, LOC101928450,
MED16, RNU6-9, TMEM259, RNU6-2, ABCA7, GPX4, SBNO2, STK11, CBARP, ENSG00000267778, ATP5F1D, MIDN, ENSG00000288704, GAMT, C19orf25, PLK5, AC027307.1, ADAMTSL5, MEX3D, UQCR11, ENSG00000267059, TCF3, AC005256.1, ONECUT3, ATP8B3,
REXO1, KLF16, ABHD17A, ADAT3, SCAMP4, CSNK1G2, BTBD2, ENSG00000275468, MKNK2, IZUMO4, MOB3A, AP3D1, PLEKHJ1, SF3A2, MIR6789, OAZ1, ENSG00000273734, SPPL2B, LSM7, TIMM13, LMNB2, LINC01775, RNU6-993P, AC092068.2, GNG7,
SGTA, THOP1, ZNF554, ZNF555, ZNF57, ZNF77, ENSG00000288906, TLE5, GNA11, NCLN, NFIC, SMIM44, DOHH, ENSG00000266959, CACTIN, PIP5K1C, TJP3, EEF2, PIAS4, ZBTB7A, YJU2, ENSG00000280247, MPND, HDGFL2, SEMA6B,
TIPE1, MYDGF, PLIN3, UHRF1, PTPRS, TINCR, ENSG00000233270, SAFB2, SAFB, HSD11B1L, MICOS13, NRTN, ENSG00000289543, CAPS, AC104532.2, RANBP3, RANBP3-DT, RFX2, ENSG00000267299, ENSG00000284490, ALKBH7, GTF2F1, ENSG00000214347, MIR6790, KHSRP,
SLC25A23, TNFSF9, TRIP10, SH2D3A, ZNF557, MBD3L3, INSR, ARHGEF18, ENSG00000267852, PEX11G, ENSG00000267952, ZNF358, CAMSAP3, XAB2, PET100, ENSG00000268400, STXBP2, AC008763.1, CLEC4GP1, LRRC8E, CTXN1, ENSG00000269139, TIMM44, AC010336.8, FBN3,
CERS4, AC022146.2, ENSG00000167774, RPS28, NDUFA7, RAB11B, MIR4999, RAB11B-AS1, MARCHF2, HNRNPM, ENSG00000279827, ZNF414, ENSG00000267986, ADAMTS10, ZNF317, OR7E24, ZNF699, ZNF266, ENSG00000287275, ZNF121, ZNF561, ENSG00000196605, FBXL12, LOC124900430, RPL10P15,
PIN1, PIN1-DT, OLFM2, C3P1, MIR5589, SHFL, ANGPTL6, P2RY11, DNMT1, S1PR2, MRPL4, ICAM5, ENSG00000167807, FDX2, ICAM3, TYK2, CDC37, MIR1181, PDE4A, KRI1, CDKN2D, SLC44A2, QTRT1, DNM2, MIR638,
TMED1, C19orf38, CARM1, LDLR, SPC24, KANK2, DOCK6, ENSG00000267174, RAB3D, CCDC159, SWSAP1, AC024575.1, PRKCSH, ODAD3, ECSIT, ELOF1, ENSG00000289985, ZNF823, ZNF441, ZNF440, ZNF69, ZNF700, ENSG00000267179, ENSG00000286098, ZNF844,
ZNF136, RPL28P5, ZNF44, ZNF563, ZNF709, ENSG00000269755, ENSG00000196826, ZNF564, ENSG00000230310, MAN2B1, WDR83, WDR83OS, ENSG00000269590, FBXW9, GET3, HOOK2, AC018761.2, RNASEH2A, MAST1, RTBDN, DNASE2, AC020934.2, GCDH, SYCE2, MIR5695,
FARSA, CALR, DAND5, NFIX, ENSG00000267417, NACC1, MRI1, ZSWIM4, BRME1, CC2D1A, DCAF15, PODNL1, RFX1, AC022098.4, PALM3, MISP3, MIR1199, C19orf67, PRKACA, ASF1B, ADGRL1-AS1, DDX39A, PKN1, GIPC1, DNAJB1,
TECR, MIR639, NDUFB7, ADGRE3, ZNF333, NOTCH3, BRD4, LOC124904643, AKAP8, AC005785.1, AKAP8L, MIR1470, CLEC4OP, ENSG00000288618, ENSG00000279198, HSH2D, FAM32A, AP1M1, AC020911.3, KLF2, EPS15L1, ENSG00000289330, C19orf44, CALR3, CHERP,
AC008764.6, MED26, ENSG00000141979, AC008737.3, SIN3B, MYO9B, HAUS8, OCEL1, NR2F6, ANKLE1, ABHD8, MRPL34, SLC27A1, COLGALT1, MAP1S, B3GNT3, RPL18A, MAST3, IFI30, MPV17L2, AC005759.1, LSM4, PGPEP1, ELL, REX1BD,
KLHL26, CRTC1, UPF1, GDF1, CERS1, HOMER3, ENSG00000269019, SUGP2, ARMC6, SLC25A42, NR2C2AP, SUGP1, MAU2, GATAD2A, TSSK6, NDUFA13, ENSG00000258674, ENSG00000259242, LPAR2, GMIP, ATP13A1, ZNF101, ENSG00000266904, ZNF56P, ZNF93,
ZNF430, ZNF431, ZNF708, ZNF429, ZNF254, AC092279.1, LINC00662, LINC02987, UQCRFS1, UQCRFS1-DT, POP4, C19orf12, ENSG00000289030, URI1, ZNF536, AC005597.1, AC020912.1, DPY19L3, DPY19L3-DT, PDCD5, ANKRD27, RGS9BP, NUDT19, ENSG00000267475, CEP89,
FAAP24, GPATCH1, LRP3, CEBPA, CEBPA-DT, ENSG00000243864, CEBPG, PEPD, KCTD15, GARRE1, GPI, PDCD2L, ZNF302, SCGB2B2, ENSG00000279329, ZNF181, AC020910.5, ZNF792, GRAMD1A, ENSG00000269303, SCN1B, LGI4, FXYD7, FXYD5, LSR,
USF2, ENSG00000288942, HAMP, ENSG00000289845, DMKN, TMEM147, TMEM147-AS1, HAUS5, HAUS5-DT, RBM42, KMT2B, U2AF1L4, ENSG00000188223, PSENEN, ENSG00000267120, ARHGAP33, LRFN3, SYNE4, TBCB, POLR2I, ENSG00000279504, CAPNS1, ZNF566, ZNF566-AS1, AC092295.1,
ZNF260, ZNF529, ZNF529-AS1, ZNF461, ZNF567, ENSG00000225975, ZNF875, ZNF527, ZNF540, ZNF571, DPF1, SPINT2, C19orf33, CATSPERG, PSMD8, TSLIG3C, MAP4K1, EIF3K, ACTN4, ENSG00000267375, SARS2, MRPS12, FBXO27, LRFN1, GMFG,
SAMD4B, AC011445.2, PAF1, MED29, ZFP36, PLEKHG2, TIMM50, EID2, RPS29P26, DYRK1B, ZNF546, ZNF780B, ZNF780A, AC005614.1, ENSG00000269749, AKT2, PLD3, C19orf47, SERTAD3, SERTAD3-AS1, LTBP4, NUMBL, COQ8B, ITPKC, RAB4B,
ENSG00000171570, EGLN2, CYP2S1, TGFB1, TMEM91, DMAC2, RPS19, ARHGEF1, RABAC1, ZNF574, ENSG00000289115, POU2F2, ENSG00000254887, MIR4323, DEDD2, ZNF526, GSK3A, ENSG00000279539, TMEM145, ENSG00000213904, PSG8-AS1, LYPD3, PHLDB3, ETHE1, ZNF575,
ZNF428, SMG9, ZNF45, ZNF221, ZNF230, ZNF230-DT, ZNF284, ZNF224, ZNF234, ENSG00000289428, ZNF226, AC138470.2, ZNF227, ZNF233, ZNF235, ZNF112, ZNF180, CEACAM22P, IGSF23, PVR, BCL3, NECTIN2, CLPTM1, CLASRP, GEMIN7,
TRAPPC6A, BLOC1S3, MARK4, KLC3, ERCC2, POLR1G, FOSB, VASP, EML2-AS1, GIPR, QPCTL, SNRPD2, FBXO46, SIX5, ENSG00000267395, DMWD, IRF2BP1, MYPOP, NOVA2, CCDC61, PPP5C, ENSG00000279161, DACT3, DACT3-AS1, STRN4,
FKRP, SLC1A5, AC008622.2, AP2S1, ARHGAP35, NPAS1, TMEM160, ZC3H4, SAE1, MIR3190, MIR3191, BBC3, LOC124904731, CCDC9, AC008532.1, DHX34, ENSG00000288827, MEIS3, KPTN, ENSG00000268061, NAPA, BICRA, BICRA-AS2, SELENOW, PLA2G4C,
LIG1, ZSWIM9, AC011466.1, CARD8, CARD8-AS1, ZNF114, TMEM143, SYNGR4, CYTH2, LOC105372430, LMTK3, SEC1P, BCAT2, PPP1R15A, AC026803.1, AC026803.2, LHB, ENSG00000267685, ENSG00000269706, LIN7B, C19orf73, AC011450.1, DKKL1, GFY, RPL13A,
COX6CP7, RCN3, PRR12, RRAS, BCL2L12, IRF3, CPT1C, ADM5, AC011495.3, AP2A1, MED25, PTOV1, PTOV1-AS1, PNKP, IL4I1, ATF5, NUP62, VRK3, ZNF473, ZNF473CR, ZNF473-AS1, ENSG00000287001, MYH14, KCNC3, AC008655.2,
GARIN5A, EMC10, JOSD2, SYT3, SHANK1, KLKP1, CTU1, ENSG00000267990, ENSG00000267905, AC008750.5, ETFB, ENSG00000268889, ZNF175, ENSG00000289967, FPR1, ZNF577, ZNF649-AS1, ZNF649, ZNF350, ZNF615, ZNF616, ZNF836, ENSG00000267827, AC010320.1, MIR6801,
ZNF766, ZNF701, LOC137778871, ZNF83, LOC122539214, ENSG00000288953, ZNF600, ZNF320, ZNF888, ENSG00000269646, ZNF321P, ZNF816, ZNF816-ZNF321P, AC092070.3, ZNF845, ZNF525, ZNF765, ZNF761, TPM3P9, ZNF813, ENSG00000269842, PRKCG, CNOT3, LENG1, TMC4,
MBOAT7, TSEN34, RPS9, AC245052.1, LENG8, LENG8-AS1, TNNT1, DNAAF3, LOC124904795, SYT5, PTPRH, PPP6R1, HSPBP1, BRSK1, KMT5C, COX6B2, IL11, TMEM238, RPL28, UBE2S, ISOC2, ZNF628, ENSG00000269859, NAT14, SSC5D,
ZNF524, FIZ1, ZNF865, ZNF580, CCDC106, U2AF2, ZNF787, EDDM13, ZSCAN5A, ZSCAN5A-AS1, ZNF71, ZIM2-AS1, ZNF264, ZNF805, ZNF460, ZNF460-AS1, ZNF304, AC005261.2, ZNF548, ENSG00000269533, ZNF17, ZNF772, ENSG00000268163, ENSG00000268266, ZNF419,
ENSG00000268107, ZNF773, ZNF549, ZNF550, ZNF416, ZNF530, TPRG1LP1, ZNF551, ENSG00000269026, ZNF671, ZNF776, ZNF552, ZNF587, ZNF256, ZNF606, ZNF606-AS1, ZNF329, LOC124904784, A1BG-AS1, ZNF497, ENSG00000252211, ENSG00000268230, ENSG00000269054, ZNF324, ZNF446
